Organism: Rattus norvegicus
Source: Gene Ontology annotations
Aspect: biological process
Evidence codes: IBA biological aspect of ancestor; IEA electronic annotation; IEP expression pattern; IMP mutant phenotype; ISO sequence orthology; ISS sequence or structural similarity

Genes annotated directly (13):
- Adrb2 (adrenoceptor beta 2): involved in, ISS; ISO
- Cry1 (cryptochrome circadian regulator 1): involved in, ISS; ISO
- Drd2 (dopamine receptor D2): involved in, IEA
- Drd3 (dopamine receptor D3): involved in, IEA
- Plek (pleckstrin): involved in, IEA; ISO
- Rgs12 (regulator of G-protein signaling 12): involved in, IEP PMID:9651375
- Rgs13 (regulator of G-protein signaling 13): acts upstream of or within, ISO | involved in, IBA
- Rgs14 (regulator of G-protein signaling 14): involved in, ISS; IEA; ISO
- Rgs2 (regulator of G-protein signaling 2): involved in, IEP PMID:11968023; IMP PMID:21798518; IBA; IEA; 1 more
- Rgs4 (regulator of G-protein signaling 4): involved in, IMP PMID:21798518; IMP PMID:9918533; IBA
- Rgs7 (regulator of G-protein signaling 7): involved in, ISS; ISO
- Rph3al (rabphilin 3A-like (without C2 domains)): acts upstream of or within, ISO
- Ywhab (tyrosine 3-monooxygenase/tryptophan 5-monooxygenase activation protein, beta): involved in, ISS; IEA; ISO

Genes annotated directly: involved in, IBA (8):
- Rgs16 (regulator of G-protein signaling 16)
- Rgs17 (regulator of G-protein signaling 17)
- Rgs1 (regulator of G-protein signaling 1)
- Rgs19 (regulator of G-protein signaling 19)
- Rgs18 (regulator of G-protein signaling 18)
- Rgs21 (regulator of G-protein signaling 21)
- Rgs8 (regulator of G-protein signaling 8)
- Rgs5 (regulator of G-protein signaling 5)

Genes annotated directly: involved in, ISO (4):
- Klk14 (kallikrein related-peptidase 14)
- Rpgrip1l (Rpgrip1-like)
- Mgrn1 (mahogunin ring finger 1)
- Ccl5 (C-C motif chemokine ligand 5)

Shown not to apply (1):
- Adrb3 (adrenoceptor beta 3): involved in, ISO

Further genes annotated to more specific terms (63):
- Aplp1 (amyloid beta precursor like protein 1)
- Ppp3ca (protein phosphatase 3 catalytic subunit alpha)
- Grk2 (G protein-coupled receptor kinase 2)
- Robo1 (roundabout guidance receptor 1)
- Mir20a (microRNA 20a)
- Grk5 (G protein-coupled receptor kinase 5)
- Rho (rhodopsin)
- Lrp1 (LDL receptor related protein 1)
- Mir101-2 (microRNA 101-2)
- Grm5 (glutamate metabotropic receptor 5)
- Mrap (melanocortin 2 receptor accessory protein)
- Palm (paralemmin)
- Ada (adenosine deaminase)
- Snca (synuclein alpha)
- Grk3 (G protein-coupled receptor kinase 3)
- Gprasp1 (G protein-coupled receptor associated sorting protein 1)
- ENSRNOG00000063241
- Sag (S-antigen visual arrestin)
- Oprm1 (opioid receptor, mu 1)
- Inpp5a (inositol polyphosphate-5-phosphatase A)
- Grk1 (G protein-coupled receptor kinase 1)
- Prkcb (protein kinase C, beta)
- Prkca (protein kinase C, alpha)
- Lrp1b (LDL receptor related protein 1B)
- Crtc3 (CREB regulated transcription coactivator 3)
- Gipr (gastric inhibitory polypeptide receptor)
- Asip (agouti signaling protein)
- Arr3 (arrestin 3)
- Arrb1 (arrestin, beta 1)
- Gtf2h2 (general transcription factor IIH subunit 2)
- Ptger3 (prostaglandin E receptor 3)
- Dnm2 (dynamin 2)
- Calca (calcitonin-related polypeptide alpha)
- Sh2b3 (SH2B adaptor protein 3)
- Pde3a (phosphodiesterase 3A)
- Rnf113a1 (ring finger protein 113A1)
- Arrb2 (arrestin, beta 2)
- Oprl1 (opioid related nociceptin receptor 1)
- Pde4b (phosphodiesterase 4B)
- Mir101a (microRNA 101a)
- Bicd1 (BICD cargo adaptor 1)
- Slit2 (slit guidance ligand 2)
- Mrap2 (melanocortin 2 receptor accessory protein 2)
- Arrdc3 (arrestin domain containing 3)
- Pde4d (phosphodiesterase 4D)
- Adm (adrenomedullin)
- Grk4 (G protein-coupled receptor kinase 4)
- Gnai2 (G protein subunit alpha i2)
- Agrp (agouti related neuropeptide)
- Ly6g6e (lymphocyte antigen 6 family member G6E)
- Pde2a (phosphodiesterase 2A)
- Sstr4 (somatostatin receptor 4)
- Atp2b4 (ATPase plasma membrane Ca2+ transporting 4)
- Padi2 (peptidyl arginine deiminase 2)
- Pld2 (phospholipase D2)
- Serpine1 (serpin family E member 1)
- Slit3 (slit guidance ligand 3)
- Grk6 (G protein-coupled receptor kinase 6)
- Dnm1 (dynamin 1)
- Lrp2 (LDL receptor related protein 2)
- Mir30e (microRNA 30e)
- Ackr5 (atypical chemokine receptor 5)
- Becn2 (beclin 2)

GO term: negative regulation of G protein-coupled receptor signaling pathway
Any process that stops, prevents, or reduces the frequency, rate or extent of G protein-coupled receptor signaling pathway.
Identifier: GO:0045744
Synonyms: down regulation of G-protein coupled receptor protein signaling pathway; down-regulation of G-protein coupled receptor protein signaling pathway; downregulation of G-protein coupled receptor protein signaling pathway; negative regulation of G protein coupled receptor protein signaling pathway; negative regulation of G protein coupled receptor protein signalling pathway; negative regulation of G-protein coupled receptor protein signaling pathway
Parent terms: is a regulation of G protein-coupled receptor signaling pathway; is a negative regulation of signal transduction
Regulates: negatively regulates G protein-coupled receptor signaling pathway
Child terms with annotated genes: desensitization of G protein-coupled receptor signaling pathway (22); negative regulation of opsin-mediated signaling pathway (3); termination of G protein-coupled receptor signaling pathway (1); negative regulation of dopamine receptor signaling pathway (6); negative regulation of adenosine receptor signaling pathway (1); negative regulation of chemokine-mediated signaling pathway (11); negative regulation of thrombin-activated receptor signaling pathway (6); negative regulation of adenylate cyclase-activating G protein-coupled receptor signaling pathway (21); negative regulation of angiotensin-activated signaling pathway (1); negative regulation of phospholipase C-activating G protein-coupled receptor signaling pathway (2); G protein-coupled receptor catabolic process (2); negative regulation of opioid receptor signaling pathway (1)
